Organism: Homo sapiens
Source: Probes & Drugs

Targets (4):
- HDAC1 (histone deacetylase 1): biochemical pActivity 5.77
- HDAC2 (histone deacetylase 2): biochemical pActivity 4.7
- HDAC3 (histone deacetylase 3): biochemical pActivity 5.92
- HDAC8 (histone deacetylase 8): degrader; biochemical pActivity 5.57

Compound: CZH-Z16
